microRNA set: AGGGGUC
Species: Gallus gallus
Database: miEAA, miRBase Seed family mature

microRNAs (1):
- gga-miR-1761
